microRNA set: GO0001657 ureteric bud development
Species: Homo sapiens
Database: miEAA, miRWalk GO mature

microRNAs (74):
- hsa-let-7b-5p
- hsa-let-7e-5p
- hsa-miR-1-3p
- hsa-miR-100-5p
- hsa-miR-103a-3p
- hsa-miR-106b-5p
- hsa-miR-10a-5p
- hsa-miR-1236-3p
- hsa-miR-124-3p
- hsa-miR-125b-5p
- hsa-miR-130a-3p
- hsa-miR-133b
- hsa-miR-145-5p
- hsa-miR-155-5p
- hsa-miR-15a-5p
- hsa-miR-15b-5p
- hsa-miR-16-2-3p
- hsa-miR-16-5p
- hsa-miR-17-5p
- hsa-miR-181a-5p
- hsa-miR-181b-5p
- hsa-miR-185-5p
- hsa-miR-186-5p
- hsa-miR-18a-3p
- hsa-miR-18a-5p
- hsa-miR-192-5p
- hsa-miR-193b-3p
- hsa-miR-19b-1-5p
- hsa-miR-200a-3p
- hsa-miR-200b-3p
- hsa-miR-204-5p
- hsa-miR-21-5p
- hsa-miR-210-3p
- hsa-miR-212-3p
- hsa-miR-215-5p
- hsa-miR-216a-5p
- hsa-miR-217-5p
- hsa-miR-22-3p
- hsa-miR-24-3p
- hsa-miR-25-3p
- hsa-miR-26a-5p
- hsa-miR-26b-5p
- hsa-miR-296-3p
- hsa-miR-29a-3p
- hsa-miR-30a-5p
- hsa-miR-30b-5p
- hsa-miR-30c-5p
- hsa-miR-30d-5p
- hsa-miR-31-5p
- hsa-miR-320a-3p
- hsa-miR-324-3p
- hsa-miR-324-5p
- hsa-miR-330-3p
- hsa-miR-335-5p
- hsa-miR-342-3p
- hsa-miR-342-5p
- hsa-miR-34a-5p
- hsa-miR-3615
- hsa-miR-375-3p
- hsa-miR-378a-3p
- hsa-miR-423-5p
- hsa-miR-424-5p
- hsa-miR-425-5p
- hsa-miR-484
- hsa-miR-520h
- hsa-miR-615-3p
- hsa-miR-633
- hsa-miR-652-3p
- hsa-miR-744-5p
- hsa-miR-877-5p
- hsa-miR-92a-3p
- hsa-miR-93-5p
- hsa-miR-940
- hsa-miR-98-5p
